# ABC12-49244600F4.3

Organism: Homo sapiens
Source: miEAA, NPInter mature

microRNAs (1):
- hsa-miR-106a-3p
